Gene list: PMC10289641-medi-102-e34034-s001.pdf-1-ERG ERG
Species: Homo sapiens
Database: Enrichr library Rummagene transcription factors
Study: PMC10289641
Set type: gene sets mined from supplementary tables of open-access papers
Resource: https://rummagene.com/

Genes (14):
- EZH2 (enhancer of zeste 2 polycomb repressive complex 2 subunit)
- EXT1 (exostosin glycosyltransferase 1)
- EZH1 (enhancer of zeste 1 polycomb repressive complex 2 subunit)
- ETV1 (ETS variant transcription factor 1)
- ESR1 (estrogen receptor 1)
- ETV4 (ETS variant transcription factor 4)
- EXO1 (exonuclease 1)
- EZR (ezrin)
- EXT2 (exostosin glycosyltransferase 2)
- EXOC2 (exocyst complex component 2)
- ETV5 (ETS variant transcription factor 5)
- EWSR1 (EWS RNA binding protein 1)
- ERRFI1 (ERBB receptor feedback inhibitor 1)
- ETV6 (ETS variant transcription factor 6)
